decreased compensatory feeding amount
Mus musculus, Mouse Genome Informatics, Mammalian Phenotype annotations of single-gene genotypes

decreased amount of food consumed after a period of fasting

Identifier: MP:0011957
Synonyms: reduced compensatory feeding amount
Parent terms: is a decreased food intake; is a abnormal compensatory feeding amount

Genes whose perturbation gives this phenotype (14):
- Alkal2 (ALK and LTK ligand 2): Alkal2<tm1Schl>/Alkal2<tm1Schl> PMID:35412887
- C1ql4 (complement component 1, q subcomponent-like 4): C1ql4<tm1Lex>/C1ql4<tm1Lex> PMID:35579659
- Camkk2 (calcium/calmodulin-dependent protein kinase kinase 2, beta): Camkk2<tm1.1Arm>/Camkk2<tm1.1Arm> PMID:18460329
- Ccdc198 (coiled-coil domain containing 198): Ccdc198<em1Iad>/Ccdc198<em1Iad> PMID:37248239
- Galp (galanin-like peptide): Galp<tm1Stei>/Galp<tm1Stei> PMID:18775887
- Gpr39 (G protein-coupled receptor 39): Gpr39<tm1Lex>/Gpr39<tm1Lex> PMID:17030183
- Magel2 (MAGE family member L2): Magel2<tm1Stw>/Magel2<tm1Stw> PMID:17893678
- Mc3r (melanocortin 3 receptor): Mc3r<tm1Cone>/Mc3r<tm1Cone> PMID:15034587
- Nmur2 (neuromedin U receptor 2): Nmur2<m1Hzg>/Nmur2<m1Hzg> PMID:17030627
- Npy1r (neuropeptide Y receptor Y1): Npy1r<tm1Tped>/Npy1r<tm1Tped> PMID:9623984
- Oxt (oxytocin): Oxt<tm1Wsy>/Oxt<tm1Wsy> PMID:15718385
- Rcan2 (regulator of calcineurin 2): Rcan2<tm1Ypt>/Rcan2<tm1Ypt> PMID:21298050
- Rxfp4 (relaxin family peptide receptor 4): Rxfp4<tm1Sora>/Rxfp4<tm1Sora> PMID:25028498
- Ubb (ubiquitin B): Ubb<tm1Rrk>/Ubb<tm1Rrk> PMID:18299572
